postsynapse
Macaca mulatta, Gene Ontology annotations

The part of a synapse that is part of the post-synaptic cell.

Identifier: GO:0098794
Parent terms: is a cellular anatomical structure; part of synapse
Child terms with annotated genes: dendritic spine (99); postsynaptic membrane (246); postsynaptic endocytic zone (4); postsynaptic endosome (14); postsynapse of neuromuscular junction (1); postsynaptic cytosol (18); postsynaptic cytoskeleton (11); postsynaptic specialization (285); postsynaptic Golgi apparatus (4)
Aspect: cellular component
Further genes annotated only to more specific terms: 428
Evidence codes: IBA biological aspect of ancestor; IDA direct assay; IEA electronic annotation

Genes annotated directly (10):
- ARHGEF2 (Rho/Rac guanine nucleotide exchange factor 2): is active in, IDA (part of glutamatergic synapse; part of neocortex) PMID:18399541
- DAG1 (dystroglycan 1): is active in, IBA; IEA
- FXR1 (FMR1 autosomal homolog 1): located in, IEA | is active in, IEA
- GABRA2 (gamma-aminobutyric acid type A receptor subunit alpha2): located in, IEA | is active in, IBA
- PAK1 (p21 (RAC1) activated kinase 1): is active in, IDA (part of hippocampal formation) PMID:12012157; IDA (part of neocortex) PMID:12012157
- PSEN1 (presenilin 1): is active in, IDA (part of glutamatergic synapse; part of brain) PMID:9045726; IDA PMID:9045726
- RGS12 (regulator of G protein signaling 12): is active in, IDA PMID:16819986
- RGS14 (regulator of G protein signaling 14): is active in, IDA PMID:16819986
- RGS7BP (regulator of G protein signaling 7 binding protein): is active in, IBA; IEA
- STX3 (syntaxin 3): is active in, IBA; IEA

Genes annotated directly: is active in, IEA (67):
A0A1D5Q2R6, AGAP2, AGO2, AP3D1, ARHGEF15, ATAD1, CAP1, CAPN2, CARMIL3, CASKIN1, CDC42, CPLX1, CPSF2, CPT1C, CRMP1, DACT1, DGKQ, DIXDC1, DOCK10, DSTN, DYNLL2, EIF4E, ELAVL1, ELMO1, FGF22,
FGF7, FRRS1L, HTR4, ICAM5, INA, KCTD8, KIF1B, KIF3B, KIFAP3, LIMK1, LNX1, LRFN2, MAP1B, MARK1, MOB4, NCDN, NCKAP1, PIK3C3, PLCB4, PRAF2, PRKAR1B, PRKAR2B, RAB17, RAC3, RAPGEF2,
RHOA, RHOG, RTN4, SH3GL2, SIGMAR1, SNX27, SRGAP3, SWAP70, SYT17, TFRC, THY1, UBE3B, VPS52, WASF1, WASF3, ZDHHC5, ZDHHC8

Genes annotated directly: located in, IEA (28):
A0A1D5QGH4, AP2M1, ARHGEF7, BEGAIN, C1QB, C1QC, CYP46A1, DLG4, DRP2, EPHB2, FRMPD4, FXR2, GPHN, GRIN2A, GRIN2B, GRK2, HOMER1, METTL5, MKLN1, MYH10, NYX, PRKCG, RAB3A, SMCR8, STX4,
TANC1, TANC2, ZNF804A

Genes annotated directly: is active in, IBA (15):
GABRG3 ADGRB3 GIT1 GABRA4 GABRA1 GABRG2 PALM GABRA3 STRN4 STRN3 GABRA6 GABRA5 GABRG1 GABRE STRN
